Organism: Homo sapiens
Source: miEAA, miRBase Seed family mature

microRNAs (1):
hsa-miR-380-3p

microRNA set: AUGUAAU
